Organism: Rattus norvegicus
Source: miEAA, miRWalk GO mature

microRNAs (7):
rno-miR-322-5p, rno-miR-195-5p, rno-miR-221-3p, rno-miR-214-3p, rno-miR-15b-5p, rno-miR-222-3p, rno-miR-16-5p

microRNA set: GO0031116 positive regulation of microtubule polymerization
